gcm2
Drosophila melanogaster, TFLink, small- and large-scale evidence

Targets (150):
Ac13E, Alg3, aralar1, Atf3, bbg, bbg-RC, BCAS2, betaggt-I, CBP, CenG1A, CG10373-RA, CG11089, CG1275, CG12935, CG13390, CG13390-RA, CG14762, CG14762-RA, CG14965, CG14968, CG15111, CG15118, CG1607, CG17294, CG18622,
CG1888, CG1907, CG2004, CG2608, CG3009, CG31224, CG31381, CG31381-RA, CG31638, CG31886, CG32017, CG32767, CG32767-RB, CG33256-RA, CG34126, CG34126-RB, CG3698, CG3744, CG43293, CG4338, CG4496, CG4586, CG5611, CG7656, CG8034,
CG8079, CG8320, CG8841, CG8892, CG9471, CG9921, CHMP2B, chn, cm, Cp190, CstF64, D19B, dnc, Dp, dp22, Dph4, Dpit47, Dpp10, Dsp1, eEF1gamma, eIF2Bbeta, elav, Elp5, Fhos, fok,
for, Fsn, Fum1, Gapdh2, garz, gb, Gpdh1, HemK2, Hsp83, Idh3b, Jwa, Kif3C, l(2)gd1, l(2)not2, Lmpt, LPCAT, mars, MESR4, MESR4-RB, MFS10, Mon1, moody, Mppe, mRpL24, mRpL41,
mRpS2, mRpS23, Mtl, ND-ASHI, Nelf-E, ORF1, org-1, par-6, Pdp, pds5, Pex11, Phf5a, phr6-4, pigs, Ptpmeg2, px, px-RC, Rab39, RasGAP1, Reps, REPTOR, RhoGAP71E, Ripalpha, RpL13A, RpL14,
RpL17, RpL18A, RpL22, RpL4, RpL7, RpS3A, Samuel, Setd3, Sfp26Ad, sgg, sloth2, Smg5, Smyd3, Snapin, sp3, Spec2, Tcs5, Tnpo-SR, Top1, TRAM, Trp1, Trp1-RB, tzn, Ugalt, ZnT63C
